microRNA set: cerebellar Purkinje cell-granule cell precursor cell signaling involved in regulation of granule cell precursor cell proliferation (GO:0021937)
Species: Mus musculus
Database: miEAA, GO Annotations indirect mature

microRNAs (9):
mmu-miR-3473c mmu-miR-1894-5p mmu-miR-149-5p mmu-miR-692 mmu-miR-1901 mmu-miR-337-3p mmu-miR-712-5p mmu-miR-30e-5p mmu-miR-124-3p
